# regulation of steroid metabolic process

Organism: Rattus norvegicus
Source: Gene Ontology annotations
Aspect: biological process
Evidence codes: ISO sequence orthology

Any process that modulates the frequency, rate or extent of the chemical reactions and pathways involving steroids.

Genes annotated directly (6):
- Abca2 (ATP binding cassette subfamily A member 2): acts upstream of, ISO
- Foxa2 (forkhead box A2): acts upstream of or within, ISO
- Rora (RAR-related orphan receptor A): involved in, ISO
- Rorc (RAR-related orphan receptor C): involved in, ISO
- Stat5a (signal transducer and activator of transcription 5A): acts upstream of or within, ISO
- Stat5b (signal transducer and activator of transcription 5B): acts upstream of or within, ISO

Further genes annotated to more specific terms (133):
- Prl (prolactin)
- Mbtps2 (membrane-bound transcription factor peptidase, site 2)
- Dab2 (DAB adaptor protein 2)
- Igf1r (insulin-like growth factor 1 receptor)
- Ephx2 (epoxide hydrolase 2)
- Adora2b (adenosine A2B receptor)
- Apob (apolipoprotein B)
- Mir125a (microRNA 125a)
- Mir27b (microRNA 27b)
- Cyp51 (cytochrome P450, family 51)
- Mir33 (microRNA 33)
- Dhcr7 (7-dehydrocholesterol reductase)
- Nr1d1 (nuclear receptor subfamily 1, group D, member 1)
- Abcg1 (ATP binding cassette subfamily G member 1)
- Nr0b1 (nuclear receptor subfamily 0, group B, member 1)
- Il1a (interleukin 1 alpha)
- Dkkl1 (dickkopf like acrosomal protein 1)
- Ces1d (carboxylesterase 1D)
- LOC134482631 (isopentenyl-diphosphate delta-isomerase 2-like)
- Fgfr4 (fibroblast growth factor receptor 4)
- Mc2r (melanocortin 2 receptor)
- Akr1c3 (aldo-keto reductase family 1, member C3)
- Lep (leptin)
- Aqp8 (aquaporin 8)
- LOC134484812 (isopentenyl-diphosphate delta-isomerase 2-like)
- Clcn2 (chloride voltage-gated channel 2)
- Paqr3 (progestin and adipoQ receptor family member 3)
- Egr1 (early growth response 1)
- Apoe (apolipoprotein E)
- Igfbp7 (insulin-like growth factor binding protein 7)
- Fshb (follicle stimulating hormone subunit beta)
- Ttc39b (tetratricopeptide repeat domain 39B)
- Mir185 (microRNA 185)
- Fdps (farnesyl diphosphate synthase)
- Scap (SREBF chaperone)
- Malrd1 (MAM and LDL receptor class A domain containing 1)
- Apoa1 (apolipoprotein A1)
- Por (cytochrome p450 oxidoreductase)
- Idi2 (isopentenyl-diphosphate delta isomerase 2)
- Bmp5 (bone morphogenetic protein 5)
- Fancd2os (FANCD2 opposite strand)
- Serpina12 (serpin family A member 12)
- Erlin1 (ER lipid raft associated 1)
- Mir455 (microRNA 455)
- Prkaca (protein kinase cAMP-activated catalytic subunit alpha)
- Star (steroidogenic acute regulatory protein)
- Gfi1 (growth factor independent 1 transcriptional repressor)
- Prkg1 (protein kinase cGMP-dependent 1)
- Srebf2 (sterol regulatory element binding transcription factor 2)
- Rest (RE1-silencing transcription factor)
- Prox1 (prospero homeobox 1)
- Mir96 (microRNA 96)
- Gnb3 (G protein subunit beta 3)
- Sirt1 (sirtuin 1)
- Nfkb1 (nuclear factor kappa B subunit 1)
- Igf1 (insulin-like growth factor 1)
- Mapk1 (mitogen activated protein kinase 1)
- Atp1a1 (ATPase Na+/K+ transporting subunit alpha 1)
- Sec14l2 (SEC14-like lipid binding 2)
- Gprc6a (G protein-coupled receptor, class C, group 6, member A)
- Agt (angiotensinogen)
- Chlsn (cholesin)
- Stard4 (StAR-related lipid transfer domain containing 4)
- Mir27a (microRNA 27a)
- Erlin2 (ER lipid raft associated 2)
- Gnai1 (G protein subunit alpha i1)
- Cyp7a1 (cytochrome P450 family 7 subfamily A member 1)
- Dgat2 (diacylglycerol O-acyltransferase 2)
- Sf1 (splicing factor 1)
- Lhcgr (luteinizing hormone/choriogonadotropin receptor)
- Pex2 (peroxisomal biogenesis factor 2)
- Marchf6 (membrane associated ring-CH-type finger 6)
- Idi2-ps1 (isopentenyl-diphosphate delta isomerase 2, pseudogene 1)
- H6pd (hexose-6-phosphate dehydrogenase (glucose 1-dehydrogenase))
- Agtr1a (angiotensin II receptor, type 1a)
- Wnt4 (Wnt family member 4)
- Fgf19 (fibroblast growth factor 19)
- Scp2 (sterol carrier protein 2)
- Bmp2 (bone morphogenetic protein 2)
- Pomc (proopiomelanocortin)
- Creb1 (cAMP responsive element binding protein 1)
- Srebf1 (sterol regulatory element binding transcription factor 1)
- Acadl (acyl-CoA dehydrogenase, long chain)
- Gpr146 (G protein-coupled receptor 146)
- Pde8b (phosphodiesterase 8B)
- Insig1 (insulin induced gene 1)
- Nr3c1 (nuclear receptor subfamily 3, group C, member 1)
- Fmo5 (flavin containing dimethylaniline monoxygenase 5)
- Gal (galanin and GMAP prepropeptide)
- Bmp6 (bone morphogenetic protein 6)
- Kcnma1 (potassium calcium-activated channel subfamily M alpha 1)
- Abcg4 (ATP binding cassette subfamily G member 4)
- Asah1 (N-acylsphingosine amidohydrolase 1)
- Mvk (mevalonate kinase)
- Dkk3 (dickkopf WNT signaling pathway inhibitor 3)
- Fgf1 (fibroblast growth factor 1)
- Stub1 (STIP1 homology and U-box containing protein 1)
- LOC134482634 (isopentenyl-diphosphate delta-isomerase 2-like)
- Tspo (translocator protein)
- Igf2 (insulin-like growth factor 2)
- Qki (QKI, KH domain containing RNA binding)
- LOC134482635 (isopentenyl-diphosphate delta-isomerase 2-like)
- Thrb (thyroid hormone receptor beta)
- Ch25h (cholesterol 25-hydroxylase)
- Ggcx (gamma-glutamyl carboxylase)
- Ppargc1a (PPARG coactivator 1 alpha)
- Insig2 (insulin induced gene 2)
- Ifng (interferon gamma)
- Hrh1 (histamine receptor H 1)
- Arv1 (ARV1 fatty acid homeostasis modulator)
- Dgkq (diacylglycerol kinase, theta)
- Tnf (tumor necrosis factor)
- Ttc39d (tetratricopeptide repeat domain 39D)
- Gh1 (growth hormone 1)
- Ldlr (low density lipoprotein receptor)
- Nr5a2 (nuclear receptor subfamily 5, group A, member 2)
- Lpcat3 (lysophosphatidylcholine acyltransferase 3)
- Npy1r (neuropeptide Y receptor Y1)
- Lmf1 (lipase maturation factor 1)
- Mir342 (microRNA 342)
- Cyp17a1 (cytochrome P450, family 17, subfamily a, polypeptide 1)
- Mir182 (microRNA 182)
- Cga (glycoprotein hormones, alpha polypeptide)
- Acadvl (acyl-CoA dehydrogenase, very long chain)
- Hsd3b5 (hydroxy-delta-5-steroid dehydrogenase, 3 beta- and steroid delta-isomerase 5)
- Dhh (desert hedgehog signaling molecule)
- Snai1 (snail family transcriptional repressor 1)
- Ddx20 (DEAD-box helicase 20)
- Cmtm2a (CKLF-like MARVEL transmembrane domain containing 2A)
- Armc5 (armadillo repeat containing 5)
- Bglap (bone gamma-carboxyglutamate protein)
- Snai2 (snail family transcriptional repressor 2)
- Mir98 (microRNA 98)

Identifier: GO:0019218
Synonyms: regulation of steroid metabolism
Parent terms: is a regulation of lipid metabolic process
Regulates: regulates steroid metabolic process
Child terms with annotated genes: regulation of glucocorticoid metabolic process (14); regulation of aldosterone metabolic process (9); negative regulation of steroid metabolic process (41); positive regulation of steroid metabolic process (46); regulation of steroid biosynthetic process (111); regulation of cholesterol metabolic process (64)
